rRNA methylation
Danio rerio, Gene Ontology annotations

The posttranscriptional addition of methyl groups to specific residues in an rRNA molecule.

Identifier: GO:0031167
Parent terms: is a rRNA modification; is a RNA methylation
Child terms with annotated genes: rRNA base methylation (4)
Aspect: biological process
Evidence codes: IBA biological aspect of ancestor; IEA electronic annotation; ISS sequence or structural similarity

Genes annotated directly (5):
- mettl5 (methyltransferase 5, N6-adenosine): involved in, ISS; IBA
- mrm1 (mitochondrial rRNA methyltransferase 1 homolog (S. cerevisiae)): involved in, IEA
- ftsj3 (FtsJ RNA 2'-O-methyltransferase 3): involved in, IEA
- dimt1l (DIM1 dimethyladenosine transferase 1-like (S. cerevisiae)): involved in, IBA; IEA
- tfb1m (transcription factor B1, mitochondrial): involved in, IBA; IEA

Further genes annotated to more specific terms (4):
nsun5 nsun6 fdxacb1 nop2
